GO term: terminal web assembly
Species: Mus musculus
Database: Gene Ontology annotations
Description: The aggregation, arrangement and bonding together of a set of components to form a terminal web.
Identifier: GO:1902896
Synonyms: terminal web formation
Parent terms: is a cortical actin cytoskeleton organization; is a membraneless organelle assembly
Aspect: biological process
Evidence codes: IGI genetic interaction; IMP mutant phenotype

Genes annotated directly (3):
- Ezr (ezrin): involved in, IGI with Pls1, Vil1 (occurs in enterocyte) PMID:22114352
- Pls1 (plastin 1 (I-isoform)): acts upstream of or within, IMP (occurs in enterocyte) PMID:19321664 | involved in, IGI with Ezr, Vil1 (occurs in enterocyte) PMID:22114352
- Vil1 (villin 1): involved in, IGI with Ezr, Pls1 (occurs in enterocyte) PMID:22114352
